GO term: SMAD protein signal transduction
Species: Caenorhabditis elegans
Database: Gene Ontology annotations
Description: An intracellular signaling cassette that starts with the activation of a SMAD protein, leading to the formation of a complex with co-SMADs, which translocates to the nucleus and regulates transcription of specific target genes.
Identifier: GO:0060395
Parent terms: is a intracellular signaling cassette; part of cell surface receptor protein serine/threonine kinase signaling pathway
Aspect: biological process
Evidence codes: IBA biological aspect of ancestor

Genes annotated directly: involved in, IBA (7):
- tag-68 (Mothers against decapentaplegic homolog)
- sma-3 (Dwarfin sma-3)
- sma-4 (Dwarfin sma-4;MH2 domain-containing protein)
- daf-8 (Smad protein daf-8)
- daf-3 (Smad protein daf-3)
- daf-14 (Smad-related protein daf-14)
- sma-2 (Dwarfin sma-2;MH2 domain-containing protein)
